# signal sequence receptor activity

Organism: Canis lupus familiaris
Source: Gene Ontology annotations
Aspect: molecular function
Evidence codes: IBA biological aspect of ancestor; IEA electronic annotation

Binding to a signal sequence, a short stretch of amino acids found in a protein that acts as a signal for its proper localization in the cell.

Genes annotated directly (3):
- AP2M1 (adaptor related protein complex 2 subunit mu 1): enables, IEA
- SEC61A1 (SEC61 translocon subunit alpha 1): enables, IBA
- SEC61A2 (SEC61 translocon subunit alpha 2): enables, IBA

Further genes annotated to more specific terms (13):
A0A8I3NZ58, KDELR2, LOC102155595, PEX19, SRP68, SRP14, KDELR3, KDELR1, A0A8I3RQW3, LOC102151683, SRP54, PEX7, A0A8I3PB37

Identifier: GO:0005048
Parent terms: is a molecular_function
Child terms with annotated genes: peroxisome signal sequence receptor activity (2); endoplasmic reticulum signal sequence receptor activity (8); ER lumen protein retrieval receptor activity (3)
